Organism: Drosophila melanogaster
Source: FlyEnrichr library GO Biological Process 2018
Set type: genes annotated to a Gene Ontology biological process

Genes (12):
BubR1, solo, SA1, Nipped-B, ball, cona, Cap-G, Kdm5, corolla, vtd, Hus1-like, c(3)G

Set: synaptonemal complex organization (GO:0070193)
